RBM17
Homo sapiens, miEAA, NPInter mature

microRNAs (39):
- hsa-miR-372-3p
- hsa-miR-3666
- hsa-miR-548x-3p
- hsa-miR-186-3p
- hsa-miR-520c-3p
- hsa-miR-140-3p
- hsa-miR-769-3p
- hsa-miR-494-3p
- hsa-miR-638
- hsa-miR-520d-5p
- hsa-miR-409-5p
- hsa-miR-625-3p
- hsa-miR-10b-3p
- hsa-miR-130a-3p
- hsa-miR-485-3p
- hsa-miR-302d-3p
- hsa-miR-450b-3p
- hsa-miR-1323
- hsa-miR-643
- hsa-miR-1248
- hsa-miR-410-3p
- hsa-miR-3193
- hsa-miR-17-3p
- hsa-miR-520e-3p
- hsa-miR-301a-3p
- hsa-miR-454-3p
- hsa-miR-19b-1-5p
- hsa-miR-130b-3p
- hsa-miR-4295
- hsa-miR-548o-3p
- hsa-miR-217-5p
- hsa-miR-301b-3p
- hsa-miR-596
- hsa-miR-665
- hsa-miR-373-3p
- hsa-miR-497-3p
- hsa-miR-144-3p
- hsa-miR-548d-3p
- hsa-miR-580-3p
